transmembrane ascorbate ferrireductase activity (GO:0140571)
Mus musculus, miEAA, GO Annotations indirect mature

microRNAs (11):
mmu-miR-10a-5p mmu-miR-10b-5p mmu-miR-1946a mmu-miR-290a-5p mmu-miR-292a-5p mmu-miR-297a-5p mmu-miR-3082-5p mmu-miR-3102-5p mmu-miR-323-5p mmu-miR-339-5p mmu-miR-706
